# mouse aging anti genage

Organism: Homo sapiens
Source: Enrichr library Enrichr Users Contributed Lists 2020
Set type: gene lists contributed by users
Resource: https://maayanlab.cloud/Enrichr

Genes (41):
- ADCY5 (adenylate cyclase 5)
- ADRA1B (adrenoceptor alpha 1B)
- AKT1 (AKT serine/threonine kinase 1)
- CDKN1A (cyclin dependent kinase inhibitor 1A)
- COQ7 (coenzyme Q7, hydroxylase)
- CTF1 (cardiotrophin 1)
- DGAT1 (diacylglycerol O-acyltransferase 1)
- EEF1E1 (eukaryotic translation elongation factor 1 epsilon 1)
- EIF5A2 (eukaryotic translation initiation factor 5A2)
- EPS8 (EGFR pathway substrate 8, signaling adaptor)
- GHR (growth hormone receptor)
- GHRH (growth hormone releasing hormone)
- GHRHR (growth hormone releasing hormone receptor)
- GMFB (glia maturation factor beta)
- GPX4 (glutathione peroxidase 4)
- HTT (huntingtin)
- IGF1 (insulin like growth factor 1)
- IGF1R (insulin like growth factor 1 receptor)
- IKBKB (inhibitor of nuclear factor kappa B kinase subunit beta)
- INSR (insulin receptor)
- IRS1 (insulin receptor substrate 1)
- IRS2 (insulin receptor substrate 2)
- KCNA3 (potassium voltage-gated channel subfamily A member 3)
- LMNA (lamin A/C)
- MIF (macrophage migration inhibitory factor)
- MSTN (myostatin)
- MTBP (MDM2 binding protein)
- MTOR (mechanistic target of rapamycin kinase)
- PAPPA (pappalysin 1)
- PER2 (period circadian regulator 2)
- POU1F1 (POU class 1 homeobox 1)
- PRKAR2B (protein kinase cAMP-dependent type II regulatory subunit beta)
- PROP1 (PROP paired-like homeobox 1)
- RPS6KB1 (ribosomal protein S6 kinase B1)
- SERPINE1 (serpin family E member 1)
- SHC1 (SHC adaptor protein 1)
- SLC13A1 (solute carrier family 13 member 1)
- SURF1 (SURF1 cytochrome c oxidase assembly factor)
- TERF2 (telomeric repeat binding factor 2)
- TRPV1 (transient receptor potential cation channel subfamily V member 1)
- UBD (ubiquitin like modifier D)
